Organism: Homo sapiens
Source: ChEA3 tissue library, skin
Content: genes co-expressed with the factor in samples of this tissue

Co-expressed genes (300):
EIF5AP3, CTD-2613O8.1, IFIT1P1, OPN1MW, ATP6V0E1P1, SUGT1P2, DCAF10, RPSAP13, BANF1P1, AKIRIN2P1, MLH3, RP13-210D15.9, AC026271.5, CALML4, NRG4, MTCO2P19, RP11-277I20.3, ZNF717, RP11-391J13.1, NPM1P9, ITSN2, ZFP69, RPL23AP39, ASIC3, AGKP1,
SIDT2, E2F2, RP3-365I19.2, RPL23AP32, SOWAHC, TP63, DCST2, RIOK1, GPANK1, CRELD2, UQCRHP3, MTFR1, TRIM45, IL15RA, VEZF1, TMEM154, USP43, SIRT4, RP11-397A15.4, ESRP1, FRMD4B, PITPNM3, DOP1A, RASGRP4, NECTIN1,
CRYBG1, MAPK13, MLYCD, RP1-73A14.1, ZNF185, IQCB1, RP11-314N13.10, MTSS1, TATDN2P2, TAF3, NPIPA5, MICAL2, NEMP2, SACK1B, TBC1D5, PTPN3, DSG3, RIOK3, CLDN1, BHLHE40, CLCA2, EVPLL, ARHGAP32, ETS2, ALDH3A2,
AP000275.65, AMZ2P1, CCDC73, GPX3, TRIM29, CHMP4C, CA12, NDRG1, ADGRF4, PKP1, NIPAL4, COL17A1, CDS1, KDM1B, ALS2CL, WASL, ZNF706, MPZL2, ATAD5, CAMSAP2, AHNAK2, EGFR, FAT2, PHLDB3, MTND2P16,
LRP11, CELSR1, RAB27B, ESRP2, KDM5A, HERPUD2, DST, USP14, MTUS1, ZNF750, CTNND1, HIVEP1, FOXN1, JUP, UBE2Q2P1, LAD1, CDCP1, LY6D, MARF1, EHF, GSDMC, GRHL3, N4BP1, PPL, ARHGAP27,
SOX7, RP11-706O15.8, PAK6, BAZ1A, RUSF1, GJB2, MDH1B, RP11-70F11.2, NPIPB1P, SPG11, CDH1, KREMEN1, PLCH2, MROH8, DUSP7, GRTP1, CCNI, ARL13A, DUOX1, IL36R, ARHGEF5, MAST4, ARHGEF4, GCLC, KRT90P,
ATP2C2, B3GNT5, SGPP2, KIAA1671, GAREM1, ABCC3, SEMA4A, NHSL3, ARHGEF37, PHKB, RPS15AP10, ARHGEF34P, KLF3, MEF2A, ABCA12, DSP, LYPD3, DEGS1, RNF43, WASF2, C1orf21, HMGB1P14, DSC3, PSMF1, IL18,
ST13P18, MFSD6, ATP11B, GRHL1, TPD52L1, PDCD6IP, GM2A, GALNT3, ELF1, KCNMB3, RCOR1, FAM110C, VEGFA, LIMK2, GALNT18, HPS4, FGD6, CPT2, FNTA, ABLIM1, BRCA1, MTUS2, C22orf23, CDADC1, INAVA,
RNF128, MKNK2, IRF6, PALLD, RP11-434D2.11, SDC1, NCOA6, LNX2, SACK1F, SEMA3F, HNRNPCP8, AREG, LURAP1L, AKR1C2, RP11-287D1.3, CWH43, DUOXA1, CCNG2, SLC33A1, SH3RF2, SYBU, ADGRG1, MAPK6, SAPCD1, TMEM45B,
KLF3P1, PGLYRP3, IL22RA1, OSBPL2, PTP4A1, ADAM17, SEMA4B, NLRP1, TMEM61, BNC1, KLF13, CAST, ALDH2, MEGF9, RASSF6, LATS1, SYTL1, PPP1R13B, SLK, PRRG4, SPIRE1, NPIPB5, VAV3, ERN1, ALDH3A1,
PPP1R13L, COL7A1, ENTPD3, RP11-613F7.1, IFFO2, KB-1683C8.1, ZFP36L1, JAG1, DAPP1, KRT17, WNT4, MBD2, KDM7A, PLA2G4E, TRNT1, HSPA4L, S100A14, NPIPA1, DAB1, CASP14, ERRFI1, ALOXE3, RP11-757C15.4, MINK1, PTGFRN,
WNT7B, KLK11, PRR5-ARHGAP8, RP3-468K18.5, MBNL3, FAN1, HMGN1P38, CTDSPL, SLC22A23, TRIM25, HCN3, RAPGEFL1, RHBDL2, PRNP, PTBP3, SDR42E1, RDH12, PATJ, KCTD1, APC, PEAR1, GAB1, STRN, GABRE, MAP2

Transcription factor: NFE2L2 (NFE2 like bZIP transcription factor 2)
